Organism: Caenorhabditis elegans
Source: WormBase anatomy annotations

Genes expressed here (2):
- mab-5 (Homeobox protein mab-5): WBPaper00001798
- pag-3 (Zinc finger protein GFI1 homolog pag-3): WBPaper00005229

Structure: P10.aap
post-embryonic cell of pedigree P10.aap
Identifier: WBbt:0007213
Parent terms: is a post-embryonic cell
